Organism: Homo sapiens
Source: Harmonizome dataset HPO Gene-Disease Associations
Set type: phenotype
Association: gene-phenotype associations by mapping disease genes to disease phenotypes
Measurement: association by data aggregation

Genes (36):
- TBC1D20 (TBC1 domain family member 20)
- SLC12A6 (solute carrier family 12 member 6)
- MAN2B1 (mannosidase alpha class 2B member 1)
- POLR1C (RNA polymerase I and III subunit C)
- ABCC9 (ATP binding cassette subfamily C member 9)
- KCNJ8 (potassium inwardly rectifying channel subfamily J member 8)
- SMARCA2 (SWI/SNF related BAF chromatin remodeling complex subunit ATPase 2)
- RAD21 (RAD21 cohesin complex component)
- NSUN2 (NOP2/Sun RNA methyltransferase 2)
- NBN (nibrin)
- POLR1D (RNA polymerase I and III subunit D)
- FGFR3 (fibroblast growth factor receptor 3)
- HSPG2 (heparan sulfate proteoglycan 2)
- TECPR2 (tectonin beta-propeller repeat containing 2)
- FGFR2 (fibroblast growth factor receptor 2)
- NIPBL (NIPBL cohesin loading factor)
- ASXL1 (ASXL transcriptional regulator 1)
- TCF12 (transcription factor 12)
- LRPPRC (leucine rich pentatricopeptide repeat containing)
- RAB18 (RAB18, member RAS oncogene family)
- ARX (aristaless related homeobox)
- LIG4 (DNA ligase 4)
- RAB3GAP2 (RAB3 GTPase activating non-catalytic protein subunit 2)
- DOCK6 (dedicator of cytokinesis 6)
- SMC3 (structural maintenance of chromosomes 3)
- TMCO1 (transmembrane and coiled-coil domains 1)
- TCOF1 (treacle ribosome biogenesis factor 1)
- DOCK7 (dedicator of cytokinesis 7)
- HDAC8 (histone deacetylase 8)
- VPS13B (vacuolar protein sorting 13 homolog B)
- CREBBP (CREB binding lysine acetyltransferase)
- PEPD (peptidase D)
- NOTCH2 (notch receptor 2)
- ANKRD11 (ankyrin repeat domain 11)
- TWIST1 (twist family bHLH transcription factor 1)
- SMC1A (structural maintenance of chromosomes 1A)

Set: low anterior hairline
Distance between the hairline (trichion) and the glabella (the most prominent point on the frontal bone above the root of the nose), in the midline, more than two SD below the mean. Alternatively, an apparently decreased distance between the hairline and the glabella. (Human Phenotype Ontology, HP_0000294)
Link: http://compbio.charite.de/hpoweb/showterm?id=HP:0000294
